Organism: Mus musculus
Source: Gene Ontology annotations
Aspect: biological process
Evidence codes: IEA electronic annotation

Genes annotated directly: involved in, IEA (5):
- Fdft1 (farnesyl diphosphate farnesyl transferase 1)
- Fdps (farnesyl diphosphate synthetase)
- Lss (lanosterol synthase)
- Nsdhl (NAD(P) dependent steroid dehydrogenase-like)
- Pmvk (phosphomevalonate kinase)

Further genes annotated to more specific terms (30):
- Acat2 (acetyl-Coenzyme A acetyltransferase 2)
- Apoa1 (apolipoprotein A-I)
- Arv1 (ARV1 homolog, fatty acid homeostasis modulator)
- Ces1a (carboxylesterase 1A)
- Ces1e (carboxylesterase 1E)
- Ces1f (carboxylesterase 1F)
- Cftr (CF transmembrane conductance regulator)
- Ch25h (cholesterol 25-hydroxylase)
- Cyp51 (cytochrome P450, family 51)
- Dhcr24 (24-dehydrocholesterol reductase)
- Dhcr7 (7-dehydrocholesterol reductase)
- Ebp (EBP cholestenol delta-isomerase)
- Faxdc2 (fatty acid hydroxylase domain containing 2)
- G6pd2 (glucose-6-phosphate dehydrogenase 2)
- G6pdx (glucose-6-phosphate dehydrogenase X-linked)
- Hmgcr (3-hydroxy-3-methylglutaryl-Coenzyme A reductase)
- Hmgcs1 (3-hydroxy-3-methylglutaryl-Coenzyme A synthase 1)
- Hsd17b7 (hydroxysteroid (17-beta) dehydrogenase 7)
- Idi1 (isopentenyl-diphosphate delta isomerase)
- Insig1 (insulin induced gene 1)
- Insig2 (insulin induced gene 2)
- Lbr (lamin B receptor)
- Lipa (lipase A, lysosomal acid type)
- Msmo1 (methylsterol monoxygenase 1)
- Mvd (mevalonate (diphospho) decarboxylase)
- Mvk (mevalonate kinase)
- Npc1l1 (NPC1 like intracellular cholesterol transporter 1)
- Sc5d (sterol-C5-desaturase)
- Sqle (squalene epoxidase)
- Tm7sf2 (transmembrane 7 superfamily member 2)

GO term: secondary alcohol biosynthetic process
The chemical reactions and pathways resulting in the formation of secondary alcohol.
Identifier: GO:1902653
Synonyms: secondary alcohol anabolism; secondary alcohol biosynthesis; secondary alcohol formation; secondary alcohol synthesis
Parent terms: is a alcohol biosynthetic process; is a secondary alcohol metabolic process
Child terms with annotated genes: cholesterol biosynthetic process (34); zymosterol biosynthetic process (17)
